Organism: Mus musculus
Source: Alliance of Genome Resources disease annotations
Evidence codes: IEA electronic annotation

Associated genes (1):
- Nkx6-2 (NK6 homeobox 2): implicated via orthology, IEA based on NKX6-2 (Hsa)

Disease: spastic ataxia 8
A spastic ataxia that is characterized by onset of primarily motor dysfunction within the first year of life and that has material basis in homozygous mutation in the NKX6-2 gene on chromosome 8q21.
Identifier: DOID:0080252
Synonyms: NKX6-2-RELATED CONDITION; NKX6-2-RELATED DISORDERS; spastic ataxia 8, autosomal recessive, with hypomyelinating leukodystrophy; SPAX8
Parent terms: is a autosomal recessive disease; is a spastic ataxia; is a leukodystrophy
